# PMC7426400-Data Sheet 1.docx-13-ATF2 ATF2

Organism: Homo sapiens
Source: Enrichr library Rummagene transcription factors
Set type: gene sets mined from supplementary tables of open-access papers
Resource: https://rummagene.com/

Genes (11):
- HCFC1 (host cell factor C1)
- STAT1 (signal transducer and activator of transcription 1)
- NFATC1 (nuclear factor of activated T cells 1)
- FOSL1 (FOS like 1, AP-1 transcription factor subunit)
- SMARCB1 (SWI/SNF related BAF chromatin remodeling complex subunit B1)
- KAT2B (lysine acetyltransferase 2B)
- ELF1 (E74 like ETS transcription factor 1)
- CREB1 (cAMP responsive element binding protein 1)
- TCF12 (transcription factor 12)
- ZEB1 (zinc finger E-box binding homeobox 1)
- PML (PML nuclear body scaffold)

Study: PMC7426400
